Module: M15.109 Inflammation
Species: Homo sapiens
Database: BloodGen3 blood transcription modules
Module aggregate: A35
Method: co-expression across 16 blood transcriptome conditions

Genes (17):
C9orf72, CCNJL, CFAP44, CR1, CREB5, DGAT2, FCGR2A, GNG10, IL1RN, IL6R, LOC552891, LOC650546, NAMPT, P2RY13, SDCBP, TLR8, TNFRSF10B
